GSX1 (GS homeobox 1)
Homo sapiens, DoRothEA, low-confidence levels D and E

Confidence scale: A (highest, curated) to E (lowest, predicted from motifs or co-expression)

Confidence E, positive mode of regulation (414):
STOX2, EXOC5, TEX56P, MAEL, SHOX2, KRTAP15-1, PDPK1, CAMK1G, GATAD2B, ZHX3, DSG3, GPR39, CYP4F2, MGAT4C, CCNB2, ARHGEF12, RASGRF1, ZNF365, MINDY2, RXYLT1, BRF1, ICE2, MEPE, FUT1, LXN,
GATAD1, FABP7, CFAP300, KLHL34, TKTL1, MAEA, CYREN, TSLIG3A, GIGYF2, EIF4G1, TIRAP, BST2, PITX1, ALG8, NDNF, PLCE1, SGSH, RPS6KA6, MARK3, SHROOM2, MMS19, SLC40A1, FRG2, CCPG1, RGS17,
SRSF5, PCID2, ACAD8, OR1G1, OSBPL7, SLC6A5, OR8I2, PRL, OTX2, ZNF511, YTHDC1, EIF3E, CCNB3, GLYATL1, SERF1B, TAGLN2, LYSMD3, PKM, DDX11, PDE4D, CDH26, CHSY1, SCD5, SLU7, KPNA2,
BZW1, NBPF11, ESR2, UBA3, COG3, ZNF691, GPATCH2L, CPNE4, FBXO9, CEP126, LTV1, MSI2, TMOD3, ABI1, HDAC1, UBR4, TBR1, TAF11, DND1, BTBD8, TOGARAM2, QTRT2, MRGPRX1, TRA2A, CCNJ,
GUCY2D, ATM, PARP12, DEPDC1, ZNF211, RGS3, SLC12A5, LINC03041, TANC1, AASDHPPT, SERPING1, DCAF5, MACROH2A2, SERPINA5, PLXDC2, NREP, PIN4, TMED5, MOK, CXCL9, PCMT1, DEFB103B, EBPL, HSPB3, ZNF213,
DNAH2, H2BC5, ST7, SLC27A3, TAS2R9, SERPINB4, RNF125, OR5H6, EIF3F, CALCOCO1, PELP1, TPBG, RNASE9, PHIP, AXDND1, STK32C, PLA2G2E, ADGRG7, INTS3, SLCO1B1, TLE4, ERMARD, EPDR1, OR51B2, GJD2,
B3GALNT1, ERICH3, SATB2, STK25, LANCL3, AASDH, KRTAP3-3, MANEA, JHY, BRD3, USP45, TES, ANKS1A, PRR5, ZNF672, RAP1B, SPEN, SEMA3D, NPEPPS, FRMD7, FLG, ZSCAN32, NHEJ1, NFAT5, ELMO1,
ZKSCAN3, PLAGL1, TAAR9, APTX, PBX3, PRKAR1A, ALKBH5, FRG2B, MYBPC1, MAST4, BTN3A2, FOXP1, RNF212B, CAPZA2, MAP1LC3A, TAS2R8, PPP1R9A, OR4K1, ZNF550, ZRANB1, PPIP5K1, CRIPTO, EIF4G3, GRIA2, MYOF,
CFAP144, FYN, F9, TBCK, COA1, DTNB, FETUB, COMMD5, PIERCE2, TMEM232, TAS2R7, SRGAP2, PRRC2B, ANKUB1, MORC4, CEP85L, MT4, ODAD2, LYSMD1, OR1C1, TXK, GOLGA4, NATD1, TMEM267, ERVW-1,
TNRC6C, FIRRM, UBAP2L, CPN1, COL18A1, DAAM2, FSTL1, C3orf38, PCDHA5, LRRC74A, OR9Q2, OTOGL, XRN2, MTHFD2L, HCRT, SNX3, HAPLN1, TMEM217, CACNB2, OR56A1, PHTF1, KLRB1, CMTM4, AHDC1, DNAJB4,
SIRT2, NHSL3, RBBP8, APBB1IP, HIGD2A, ZC3H13, KRT6A, SGK2, TRIP11, NRBP1, MSX2, SIPA1L1, CRACDL, AIFM1, CNOT1, DDX20, PCDH10, SORBS2, STRA8, GTF3C2, ATF3, RIPK3, INSC, ATP6AP1L, PODNL1,
KPNA1, CAPN7, ZNF428, VPS33B, FAM217A, SLC15A5, DZIP3, PARPBP, H4C16, APC, ZNF559, ANK3, ADAM2, PTPRA, REXO5, ING1, STAG3, PRSS56, LAIR1, ELMOD1, GPD2, THYN1, PDHX, UBE2D3, TRPS1,
NEXN, PGBD5, ENPP1, ZFAND5, ANAPC4, PNN, COIL, OPA3, SLC9C2, DUSP7, SCO1, FXYD6, PCNX4, GNPNAT1, MAK, CCDC144A, RRH, MOSPD2, HIPK1, DMD, SPAG6, CCDC180, ABRA, NDUFAF7, PSMG4,
NPVF, TUB, C10orf62, SLC35B4, KANSL1L, AHCYL2, SYTL5, LRIG1, ART4, KRTAP10-8, PPEF1, ZNF608, USP3, PDE1A, CHD9, OR2J3, MRPS33, DHRS7, RGS2, FGL1, ZNF638, CRYZL1, ZNF655, LAIR2, MED19,
CGA, PRTG, CARD10, SMR3B, EEF1AKMT1, HNRNPC, TBC1D2B, PIK3CB, NT5C1B-RDH14, AAMDC, RIMS1, RSF1, COL4A6, GPRC5C, RABGAP1L, UBA6, OR8A1, SOX6, DHRS9, TAF9, KRT74, FRMD3, SLC34A1, GSPT2, ROBO2,
SLITRK5, VCF1, ZNF568, DAPL1, CYP4Z1, DST, ANKRD17, VIL1, VCAM1, SFXN1, DUS4L, SLC26A5, NMU, NIPSNAP3A, FXYD6-FXYD2, APBB3, KCTD15, SMCHD1, KRTAP1-3, RAET1E, PPP1R1B, MAPK10, SEL1L3, DDX42, VIM,
PTCD3, PCP2, CRISP2, SAMSN1, VSIG8, VEPH1, SERPINA9, CDH18, SLC4A4, SCAF4, TTC36, TEX38, SNRNP40, MTMR1
